RXRA
Homo sapiens, miEAA, TransmiR Transcription factors precursor

microRNAs (151):
hsa-mir-4485, hsa-mir-1976, hsa-mir-6773, hsa-mir-608, hsa-mir-3150b, hsa-mir-5009, hsa-mir-10396a, hsa-mir-12136, hsa-mir-491, hsa-mir-1290, hsa-mir-3921, hsa-mir-6827, hsa-mir-5191, hsa-mir-6771, hsa-let-7a-2, hsa-mir-3142, hsa-mir-143, hsa-mir-4540, hsa-mir-1245b, hsa-mir-4758, hsa-mir-216a, hsa-mir-4474, hsa-mir-6791, hsa-mir-7114, hsa-mir-1914,
hsa-mir-1224, hsa-mir-4726, hsa-mir-6847, hsa-mir-595, hsa-mir-181c, hsa-mir-629, hsa-mir-4999, hsa-mir-4506, hsa-mir-222, hsa-mir-484, hsa-mir-6079, hsa-mir-181b-2, hsa-mir-12114, hsa-mir-6513, hsa-mir-937, hsa-mir-4473, hsa-mir-4425, hsa-mir-122, hsa-mir-4287, hsa-mir-6803, hsa-mir-6784, hsa-mir-5187, hsa-mir-192, hsa-mir-335, hsa-mir-6772,
hsa-mir-4651, hsa-mir-6814, hsa-mir-6753, hsa-mir-3148, hsa-mir-4725, hsa-mir-1245a, hsa-mir-5093, hsa-mir-193a, hsa-mir-1302-5, hsa-mir-3128, hsa-mir-145, hsa-mir-4530, hsa-mir-4713, hsa-mir-641, hsa-mir-1266, hsa-mir-606, hsa-mir-5094, hsa-mir-6745, hsa-mir-12118, hsa-mir-582, hsa-mir-4728, hsa-mir-6730, hsa-mir-548u, hsa-mir-3198-2, hsa-mir-6843,
hsa-mir-6799, hsa-mir-647, hsa-mir-6802, hsa-mir-26b, hsa-mir-621, hsa-mir-6775, hsa-mir-4648, hsa-mir-6777, hsa-mir-153-2, hsa-mir-125b-1, hsa-mir-4437, hsa-mir-661, hsa-mir-4450, hsa-mir-619, hsa-mir-33b, hsa-mir-1915, hsa-mir-181a-2, hsa-mir-885, hsa-mir-4435-2, hsa-mir-6801, hsa-mir-6782, hsa-mir-548aa-2, hsa-mir-4703, hsa-mir-5707, hsa-mir-21,
hsa-mir-6825, hsa-mir-130a, hsa-mir-6860, hsa-mir-6886, hsa-mir-365b, hsa-mir-6717, hsa-mir-199a-1, hsa-mir-8085, hsa-mir-3614, hsa-mir-4258, hsa-mir-6776, hsa-mir-181d, hsa-mir-7854, hsa-mir-3173, hsa-mir-194-2, hsa-mir-146a, hsa-mir-4734, hsa-mir-6809, hsa-mir-4678, hsa-mir-580, hsa-mir-6870, hsa-mir-221, hsa-mir-10526, hsa-mir-4317, hsa-mir-1256,
hsa-mir-663a, hsa-mir-4503, hsa-mir-4435-1, hsa-mir-5692b, hsa-mir-4263, hsa-mir-3174, hsa-mir-3680-2, hsa-mir-6506, hsa-mir-4633, hsa-mir-6823, hsa-mir-612, hsa-mir-6804, hsa-mir-101-2, hsa-mir-603, hsa-mir-6876, hsa-mir-549a, hsa-mir-103a-2, hsa-mir-3648-2, hsa-mir-100, hsa-mir-4639, hsa-mir-7-3, hsa-mir-7976, hsa-mir-3134, hsa-mir-568, hsa-mir-4796,
hsa-mir-544b
